Bryant-Li-Bhoj neurodevelopmental syndrome
Xenopus tropicalis, Alliance of Genome Resources disease annotations

An autosomal dominant intellectual developmental disorder that is characterized by developmental delay / intellectual disability (typically in the severe range) and nonspecific craniofacial abnormalities.

Identifier: DOID:0051010
Parent terms: is a autosomal dominant intellectual developmental disorder
Child terms with annotated genes: Bryant-Li-Bhoj neurodevelopmental syndrome 1 (1); Bryant-Li-Bhoj neurodevelopmental syndrome 2 (1)
Evidence codes: IEA electronic annotation

Associated genes (4):
- h3c15 (histone H3): implicated via orthology, IEA based on HHT1 (Sce), HHT2 (Sce)
- h3c13 (H3 clustered histone 13): implicated via orthology, IEA based on HHT1 (Sce), HHT2 (Sce)
- h3-3b (H3.3 histone B): implicated via orthology, IEA based on HHT1 (Sce), HHT2 (Sce)
- h3c14 (H3 clustered histone 14): implicated via orthology, IEA based on HHT1 (Sce), HHT2 (Sce)
